Organism: Homo sapiens
Source: Harmonizome dataset TISSUES Text-mining Tissue Protein Expression Evidence Scores
Set type: tissue
Association: protein-tissue associations from automated text-mining of biomedical literature
Measurement: association by text-mining

Genes (1642):
ESR1, ERBB2, TP53, AKT1, EGFR, PGR, CCND1, BAX, CASP3, ESR2, ABCB1, CDKN1A, CDH1, MMP9, ERBB3, IGF1, ANXA5, IGF1R, CDK2, AKR1B1, ABCG2, CASP9, AHR, CYP1A1, BIRC5,
PARP1, CASP7, CASP8, CYP1B1, MMP2, BRCA1, CTSD, JUN, SRC, MTOR, CD44, HDAC9, BCL2L1, PLAU, CDK4, BCL2, MUC1, CCNB1, TOP1, CD24, TFF1, GPER1, PTEN, HSP90AA1, TNFSF10,
MDM2, TGFB1, STAT3, H2AX, VEGFA, GREB1, HRAS, ERBB4, HIF1A, NME1-NME2, CDK1, NME2, FN1, ZHX2, HDAC1, IGHV3-30, BECN1, CDKN1B, XIAP, FOS, PTGS2, HEATR6, AR, MMP14, IGFBP3,
CCN5, EIF3A, ATM, ARSH, RPS6KB1, CXCL12, IRS1, EIF2AK3, TNF, FASN, GSTA1, RAC1, ABCC1, RAC3, GSTA4, GSTA2, GSTP1, GSTA3, FOXA1, DIABLO, DNMT1, PCNA, TYMS, CDC25C, CA9,
MAPK8, MMP1, H3-7, VDR, H3-3B, H3-3A, MIR21, BCL2L11, MAPK3, ZEB1, CASP6, STS, RB1, PPIG, INS, BRMS1, BRMS1L, PTHLH, AREG, AIFM1, KRT8, CAV1, TIMP1, SEBOX, CXCR4,
SMAD3, PELP1, CDK6, GRB7, PPARG, CDC42, ABCC3, HDAC6, PDZD4, MCRIP2, NFKBIA, BIRC2, PRKDC, TERT, CDC25A, CDH2, MYC, SP1, GADD45A, HSD17B1, BCAR3, HSD17B1P1, RALA, DNMT3B, EPCAM,
FGF2, TIMP2, PXN, STAT5B, PAK1, CTTN, BRCA2, LGALS4, MIR10B, EIF4EBP1, TXN, LOX, YBX1, BIRC3, INSR, CHEK1, PLEKHB1, IGF2, SPHK1, PLG, CRYZ, PHB2, NUCLEOLIN, CSK, CDKN2A,
IGFBP5, CHKA, ETV4, SULT1E1, F2, PTPA, UGCG, ALB, TMX2, SMPD3, DHFR, TGFB2, PRDX5, CAT, GRB2, FADD, TSPO, GPX1, RAD51, SOD2, SMAD4, SFN, SMAD2, NCOR1, ETS1,
TNS1, MIR221, ESRRA, ELAVL1, FASLG, ODC1, HSPA4, VEGFC, SKP2, RARA, ID1, NR3C1, CCNE1, FLT1, MMP11, KRT19, CASP2, MAP1LC3B, HMGA1, PTPN11, BUB1B, HDAC3, FOSL1, CARM1, TFRC,
DNTT, STAT1, TF, TBX1, IGFBP2, PDCD4, FGF1, RARS1, S100A4, WWP1, PRLR, EGR1, SIRT1, MMP13, PEPD, GLB1, CCN1, AKT2, FOXM1, ITGA2, CYP1A2, BIK, PLK1, DECR1, RARB,
JAK2, THBS1, CTSB, SHBG, CALM3, CALM2, CALM1, TWIST1, MMP7, SNAI1, GPX4, PDCL2, SULT1A1, ERP29, MIR222, HIC1, TUBA1A, SLC5A5, GPX5, KDR, PLD2, MET, GDF15, F3, NQO1,
KRT18, EBAG9, NOTCH1, HSD17B2, IL6, THEMIS2, PPM1D, HPGDS, BNIP3, CDH11, MBTPS1, HNF4A, MTDH, LEP, TGFBR1, HBEGF, MIR203A, NCOA1, SPP1, SRPRB, SPHK2, CREB1, BCAR1, S100A7, ATG7,
GAPDH, PTPN12, ZNF217, IQGAP1, DCTPP1, MACROD1, RET, SDC1, CCNE2, MAPK14, FBXO17, GSN, PRKN, SLC2A1, SERPINE1, PKN1, ZNF703, MAPK1, PTK6, ALDH3A1, TRIM25, SRSF1, APAF1, GSTM2, CREBBP,
SARS1, PHB1, ATR, RELA, CXCL8, HSPB1, NRIP1, ENDOG, PGRMC1, DNAH8, MAP4, SNAI2, ARID4A, SNCG, PML, CCNG2, MX1, PTPRD, ACTG1, DDIT3, PRMT2, PRL, CLDN6, ATG5, PEBP4,
PFN1, CEACAM1, ACTB, CCND3, RBBP8, TGFBR2, IRS2, HDAC2, CDK7, MTA1, ENO1, NR1I2, CDC37, MKI67, HSD17B6, BSG, CSN1S1, MYL9, TYRO3, BCAS4, TFAP2C, RNASEH2A, MGST1, MMP3, MIR26B,
COMT, PIK3CA, HMOX1, PPP2CA, AK6, ZBTB10, NOTCH4, ATF3, CFLAR, ARNT, NEDD9, SHMT1, DIRAS3, AKR1C2, ABCF2, CCNA2, RCC1, CCNA1, NCOA2, H4C3, H4C2, H4C1, H4C6, H4C5, H4C4,
H4C12, H4C11, H4C9, H4C8, H4C15, H4C14, NDRG1, H4C13, KMT5C, H4C16, TOP2A, BTC, RTN4R, EIF4E, CTCF, BNIP3L, TFAP2A, BCAS1, ANXA2, BBC3, NMU, PCYT2, ILK, EZR, ZEB2,
TNFRSF11B, CDC25B, CUL1, TOP3A, FANCF, EZH2, KRAS, BMP6, RASSF1, FBLN1, CSE1L, PI3, MIER1, F8A1, F8A2, CDC20, PSPC1, NRAS, LGALS3, TGM2, SMPD2, CASP4, WNT1, NPM1, AKT3,
FGFR2, FKBPL, BARD1, CASP10, ST8SIA1, TNFRSF1A, CCN2, IGFBP1, KAT2B, MIR17, RNF115, STK11, GNRH1, CRABP2, ST13, NDRG2, RPS6, XRCC6, HK2, LIMK1, EFNA1, SMUG1, MVP, CALR, EPHA2,
JUP, XPO1, SAFB, NANOG, BAG1, LAMTOR5, CCNC, HLA-A, WWOX, KLK10, ING1, CTSS, WNT5A, ZNF224, HSP90B1, IBSP, NRG1, ATF4, PKM, MAP3K5, SLC44A1, GRP, KISS1, EIF2S1, PTPN3,
TNC, RRM2B, P4HB, ACD, YPEL3, HSF1, RHAG, PSG5, HGF, ICAM1, AKR1C1, PTPN1, STMN1, IL1B, ADAM10, PLP2, ALPL, OSGIN1, SLC25A26, STAT5A, CCR4, E2F1, TXNIP, HPSE, TP53AIP1,
CARD17P, BRF1, TXNL1, FHL2, TPD52, CYP26A1, MIR183, RAD51D, JAK1, NEK2, NCOA3, GSK3B, NRP1, ELF3, ALPG, RAP1A, ALPP, PPARA, LOXL2, GART, EPHB6, FSCN1, BMI1, SERPINB5, SLC49A4,
SCX, WNT3A, MTHFS, HBA1, RAD21, FGF4, DNASE1, RRAS, MAP2, MAPT, ARF6, CTRL, CIP2A, FGFR1, NFE2L2, BHLHE40, PSMC6, XBP1, GRN, HBA2, JAG1, PRSS23, PLEK, PPID, MMP17,
CTBP1, BAK1, IRF1, ETS2, SYNE1, MTAP, LGALS3BP, PCGF2, SIAH2, UBE2B, GSDMB, VCL, CBX5, TIGAR, ST3GAL1, BTG2, MSN, QSOX1, MTA3, CIB1, RAB6C, SULF2, POR, NDUFAF4, SCGB2A2,
SLC39A6, SCUBE2, IFNA1, PLCG1, ALOX5, SOX2, MAPK9, PEBP1, BCL2L12, LRP6, MMP10, MAP2K1, CTNNB1, RERG, CAPRIN1, CBR1, AGO2, IL11, AFP, DDX17, SST, AURKB, COPS5, FOXO1, RELB,
LEPR, BCAS3, AKR1C3, PTTG1, CDKN1C, CPD, JUND, TRERF1, RAC2, RUNX2, NR0B2, CCND2, PIN1, KPNA2, S100A14, COL18A1, CD82, ICMT, FRAT2, ADAM17, CNOT7, MIR19A, KAT7, LDHA, SELE,
PRMT6, TAF2, CBR3, RECK, YWHAZ, SLC2A12, SDC2, ATF6, DICER1, SET, RABL3, CAPNS1, PABPC1, PGK1, SQSTM1, DNMT3A, GDF3, F11R, PCCA, HOXB7, FARP1, ITGB1, CDK9, USF1, ACSL4,
SEL1L, TOB1, SLC16A3, TRAF3, NPEPL1, F10, LRRC49, THAP10, BCL2L2, CCNG1, TGFB3, CA4, MIR100, HOXD10, DAB2, JAK3, SLC39A9, WEE1, PRDX6, RHOXF1, CHMP2A, SOCS2, GPN3, RASD1, IKBKB,
MMP27, EEF2K, TUG1, ENPP2, TXNRD1, PDCL, GLO1, PFKFB4, LCOR, GZMB, AHRR, ATF2, KDM1A, TMCO4, PTMS, PLEKHG6, FOLH1, IL2, GABARAPL1, FKBP4, TNFRSF10B, ARHGAP1, AIRIM, CAAP1, WNT8A,
PRDX3, GLCE, ERN1, ADAM12, AMMECR1, TMEM65, UBR5, PPP1R18, NHERF1, PRIMA1, GLI1, SOCS4, NCOR2, IARS1, RDX, EIF3H, E2F4, WASF3, EEF2, HNRNPL, RAD51C, NR2F2, FTSJ1, EP300, SOCS7,
TRADD, ZBTB7A, KLK6, SLC25A16, FURIN, RAD9A, UBE2H, LMTK3, SLC16A4, TYMP, LTF, TAP1, PLAT, EGR3, GPS2, GATA3, FAIM2, CBL, IGFBP4, SLC35A2, LAMTOR3, HNRNPC, H2BC17, SIRT2, NRG2,
C19orf48P, CSNK1A1, DDR1, HDAC8, HMGA2, MIR146A, SMARCA4, CYP24A1, PRSS50, POU4F2, DES, PAEP, CA2, BHLHE41, TAS2R20, WNT2B, TP53INP1, MT2A, EXOSC6, CPSF7, FTH1, CSF2, KBTBD7, STC2, AXIN1,
DUSP3, PRKD1, CYP27B1, H2AC17, MT1G, PROM1, ARL2, HNRNPD, H2AC11, NR5A2, NME3, RHOB, RAB25, HAS2, SATB1, SAFB2, SKP1, YES1, ZNF347, STK3, PLD1, UGT1A1, ST6GALNAC1, LYVE1, PPP1R12A,
PPARD, PBK, OSM, SULT2A1, DDX5, STARD10, GTF2F2, SIAH1, TRPM7, MCM5, CUL3, SREBF1, TSG101, GGPS1, DNAJA1, GIPC1, HECW1, SMPD1, PIK3C3, SMPD4, CITED2, TMEM45A, CCL5, CTCFL, KLHL27,
SERPINB1, GABRE, SRARP, HEPACAM, CLU, PKD1P6, NRF1, KEAP1, MT1E, ADCY2, MRPS7, SDC4, CDK8, EVL, CCL2, DCPH1, MFGE8, CYP4Z1, CEBPB, SAMTOR, C15orf32, MAGEA12, BMP2, HNRNPDL, LOXL4,
BNIPL, CEBPD, MN1, G3BP1, WNT10B, CAMK2B, BCKDHB, RAB27B, EIF4B, ANXA4, MCM7, CALCR, NFIC, MIR27B, TFF2, PSMB7, NFIX, RPL19, DDX19B, EEF1A1, LONP1, RAPH1, MMP19, CTSL, IL24,
SPARC, FOXP2, TGM1, MMP16, WT1, CAST, CASR, ANKRD12, PTPRJ, PADI4, CLDN7, RPS6KA5, SUMO3, ANKRD46, PTN, DROSHA, FGF7, FZD10, FBXL17, EPOR, ADIPOR1, CD34, PSME3, ABCC11, NOA1,
ABCB6, ZC3HC1, MTO1, PDZK1, HK1, NKD1, MUC4, ATP6V1C1, NUMA1, TNFRSF10A, ANAPC4, SYAP1, CTNND1, SGK1, SRF, SLTM, TKTL1, UGT1A4, PLEKHF2, CDK15, IGF2R, B4GALT1, PRDX1, MED14, KLHDC7B,
GSR, ARHGDIA, PA2G4, STK26, UGT2B15, FRAT1, NECAP2, DACH1, SPDEF, CYP19A1, WNT3, BTG1, BEX3, SMYD3, TIAM1, HNRNPK, MMP28, ATP5PF, AKIP1, AXL, SH2D3C, MECP2, DKK1, LDHB, TOP2B,
SIX1, GPAT2, HPX, MTHFD2, HMGB1, EPHB4, SUMO2, KMT2B, CLDN20, CPA2, RPSA, CFAP53, MAZ, SFRP1, ZC3H10, NNMT, TRPC6, UGT1A6, ATP2C1, CXCL1, KLF4, YY1, EEF1A2, SERPINB9, BTG3,
DDB2, DDIT4, CLDN1, NME1, C6orf62, RACK1, SLC9A7, BCAS2, SLC16A1, TRPS1, BUB1, L1CAM, H2AC14, H2AC7, SNX33, LCN2, TYW2, H2AC12, IL1A, H2AJ, HNMT, TUBB2A, LGALS1, GSTM3, PARG,
ARSB, MMP26, MACROH2A2, VEGFD, SETD7, RBP1, TJP1, PPP1CA, PTPN13, H2AZ2, PRMT1, H2AB1, H2AB2, BCCIP, NOP53, HSD11B2, PDGFD, TSPAN12, WASH6P, TRAPPC2L, NME4, MYBL1, NFIB, PIK3R1, MED4,
ALCAM, KLF10, MTA2, GPI, ANGPT2, ATAD3B, H2AC8, H2AC4, PDPK1, SLC2A13, IFNB1, SLC25A6, GDF2, CPEB4, ANGPTL4, CAMK2G, RXRA, CD55, MYBL2, CASP14, ATP6V0E1, ING4, TAGLN2, MAP1LC3B2, SLC30A9,
EDNRB, ELK1, TPM1, TMEM11, LYN, CDH5, EN2, SNX24, TNFRSF21, GJA1, MYOF, S100A8, ORAI3, MCM3, VASP, ADAM28, TSC2, NOTCH3, OGT, GNAS, FTL, WNT2, GHRH, SMARCA2, TYR,
SMARCC1, PPFIA1, RB1CC1, MRTFA, EPSTI1, MIR210, SLC25A33, TTC9, SRP72, HSPA8, MMP12, MACROH2A1, SMURF1, XRCC3, SULF1, NR1H4, TK1, SMARCE1, VIM, CANX, AASDHPPT, TCF7, OXTR, STX8, MCL1,
THRA, MTUS2, NDUFB10, RNF123, CAMKK2, CDKN2AIP, FUT4, NFYA, PLAC1, H2AC13, H2AC15, OCLN, TPD52L1, HECTD3, FBXO39, CYP2D7, EGLN2, CTSC, UCA1, RFC3, PPP1R13B, RHEB, KRT5, PLPP2, PSMC5,
MYEOV, FGD6, H2AC6, XRCC1, MPZL2, MLLT1, BUB3, UBE3A, BCAP31, GPATCH2, NTHL1, FAM133A, ARRB2, CTBP2, FOXO3, PTPRG, ITGA6, FLOT2, PLSCR2, SMOX, FPGS, ENG, ABCC2, ADAM15, RNF5,
SOX4, HOXA7, CNOT12, GGH, CYP2D6, KLK5, MGAT5, MGAM, RABL6, ARK2C, FCGR1A, IL4, UGT1A8, HOXA1, ASAH1, FLOT1, SYK, RARG, EXOC5, UBE2C, RBBP4, CISH, IGFBP6, OGG1, SAT1,
MIR25, REL, PARD6B, CST6, BAG3, WNT10A, ELANE, POLDIP3, ST14, KIF25, EYA3, ARID1A, STC1, ANXA1, SLC29A1, M6PR, TIMP3, RPTOR, XRCC5, CDCP1, H2AC16, FDPS, SH3YL1, FOSL2, MMP25,
RBBP6, DUSP4, RGS17, PPP2R3A, UGT1A10, TMPRSS6, DVL2, GSTM1, RICTOR, CCNB2, PCDHB10, ASAH2, ASPN, PPP5C, PRMT3, CSF1R, PIH1D1, MX2, WIPI1, GTPBP4, MIR31, IFNA2, PRC1, TRPC1, GDI2,
ZFP82, NDUFA1, CD9, UGT2B17, LIMA1, HYAL2, STMN3, PKD1, RNF41, PKP4, ABCB4, KLF5, FN3K, NFIA, AGR2, CNOT8, DLX4, ELAPOR1, ACKR5, SPANXB1, CNKSR3, ATG12, ALOX12, CEP162, CCDC170,
ARIH1, TFDP1, HSPA9, BANP, UGT1A9, EN1, RAD50, BDP1, RGS16, VLDLR, GSDMA, FXYD3, CLDN4, SNPH, CERS5, CAV2, EGLN3, PTPN6, TNFRSF6B, PRDX2, BARX2, DHRS4, CST9, RXRB, CDKL1,
YPEL1, NAT1, RTN4RL2, KLK3, PPP1R15A, PIK3R6, LARP1, MAP3K11, ARHGEF19, CERS2, MYLK, SIN3A, SKOR2, TIMM50, KCNJ12, CSF2RB, KCNJ5, GPRC6A, KCNJ3, DPYD, KCNQ3, CDKN3, TNFRSF10D, SERPINA3, DLC1,
CLCN3, RADIL, KCNQ2, ADAM23, KIFC3, CLCN1, KCNJ2, NCBP1, MAP3K3, GFPT2, PTPN9, PYGO2, ORM1, NPY5R, AKAP4, PLEKHF1, MST1, MMP24, FXYD5, TIMM10, RNF152, TDG, PTGS1, ST8SIA5, ASH2L,
LTBP4, TAS2R10, KCNN3, UHRF1, CD74, PFKFB3, CAPN11, NUS1, CARS1, IBTK, ATG4C, CASC3, PTK2, ELOC, COX8A, ACTR2, TMBIM4, LTBP3, TMEM70, LTBP2, DSEL, CENPF, RBMS1, SLC8B1, XAF1,
C12orf57, TREM1, CFB, GPC2, SLC37A1, GNAQ, UTP20, CALML5, ARHGAP18, NR1D1, CCBE1, CYP2W1, PLEKHO1, SERPINE2, STARD13, TNS3, GREM1, KCNQ1, IMMP2L, KLK8, BMX, CAMKK1, MIR148B, ONECUT2, STX1A,
TP73, DCT, ZNF410, IRF7, PTGFRN, HAS3, WRN, KIFC1, ABCC8, EFL1, KCNJ11, SPG7, ATP2C2, IGFBP7, RASSF9, TNS2, STARD3, TBC1D5, SNAPC1, POLD3, PIK3CB, PAQR9, CYP2S1, RNF126, KIF5A,
WASL, LZTS1, PRKD2, SERPINB4, KISS1R, TPCN2, CALY, ARHGEF25, CNN3, BLMH, MKNK2, MICA, SSH1, GABBR1, KNG1, TSGA10, MAP3K10, AGO4, IPO7, GRAP2, ARPC2, ANAPC2, GRIN2A, SMOC2, PIK3R3,
HIF1AN, BCL2L14, GPC1, PAG1, KLF8, RYBP, TLN2, EHMT2, ARV1, HYAL1, E4F1, ARF1, ZFP42, INSL4, ODAM, OLA1, PRKCE, CSPG4, HUWE1, NOTCH2, TBL1X, GOLGA3, NCOA4, LMNB1, LHFPL6,
VIP, GRPR, FST, FCAR, RFC5, RHOC, PCP4, HNRNPM, FOXQ1, PTCH1, SV2C, ARRB1, HLA-DRB1, CARNS1, ECM1, PTPRM, WASH7P, ARRDC3, PAQR6, WASHC1, SRPK1, PSMD9, PITPNM3, CRADD, ADGRF5,
TOMM20, KIF1A, ARHGAP8, G0S2, TOP1MT, SPINT2, GINS2, NR4A1, NISCH, CHPF2, SIVA1, RASGRP3, RPL29, MPPED2, TBL1Y, F2RL1, AMOT, RFC4, SOS1, IRF2, MECR, TNFRSF12A, VCAM1, ODF4, SPINT1,
PHRF1, ZBTB4, TP53BP1, FGFR4, PDS5A, SLC4A7, ANGPTL2, RBP2, PKMYT1, VAV2, CCNL1, ADGRE5, CUL4A, CDCA3, BRSK1, FGFBP1, KDM7A, CMTM1, RBFOX2, PKN3, MAGED4B, MAGED4, MIR15B, TGDS, ST8SIA6,
PTGER4, MNAT1, CYFIP2, WDR1, SMURF2, ST3GAL6, CLCN2, CYB5R3, CTSK, KCNK3, MCAM, NOTCH2NLA, WASF2, USP19, RPLP0, MCF2L, RPS4X, ADAMTS17, MAL2, MMD, OLFM3, PDCD5, URI1, MICU1, RHOXF2,
LIG1, WNT6, OTUD7B, FGD4, TRIP10, IL13RA2, FEN1, SCAP, PAQR5, MAPK6, ELOVL4, DEDD2, VMP1, DNAJB6, DEDD, PRMT7, FAM168A, SETDB1, TYRL, API5, PBX2, CEACAM6, LYPD3, LIMK2, TNFSF11,
ESPL1, CITED4, RNF31, SFMBT1, PARD6G, NET1, CBY1, UIMC1, PDIA6, PPP1CB, CLIC3, PDGFRL, RAB8A, GRIP2, IL32, CHAC1, STK24, RRM2, PAK4, SLC39A10, ARVCF, YBX3, PCM1, ALDH3B1, CCNDBP1,
POLRMT, EIF3CL, MFN2, TRAF4, PIGF, NBPF15, CYP3A4, TP53RK, KLK12, HMGN3, EREG, MAN2B2, NAB2, MRE11, SULT2B1, ULK1, CIMAP1A

Set: breast adenocarcinoma cell line
